# atm

Organism: Homo sapiens
Source: Harmonizome dataset Phosphosite Textmining Biological Term Annotations
Set type: biological term
Association: protein-biological term associations by occurrence of biological term in abstracts of publications describing phosphosite on protein
Measurement: association by text-mining

ATM serine/threonine kinase. The protein encoded by this gene belongs to the PI3/PI4-kinase family. This protein is an important cell cycle checkpoint kinase that phosphorylates; thus, it functions as a regulator of a wide variety of downstream proteins, including tumor suppressor proteins p53 and BRCA1, checkpoint kinase CHK2, checkpoint proteins RAD17 and RAD9, and DNA repair protein NBS1. This protein and the closely related kinase ATR are thought to be master controllers of cell cycle checkpoint signaling pathways that are required for cell response to DNA damage and for genome stability. Mutations in this gene are associated with ataxia telangiectasia, an autosomal recessive disorder. [provided by RefSeq, Aug 2010] (NCBI Entrez Gene Database, 472)

Genes (138):
ABL1, ACACA, AKT1, APLF, ATF1, ATF2, ATM, ATR, ATRIP, AVEN, BARD1, BCLAF1, BID, BLM, BRCA1, BUB1, C1QBP, CBX1, CCDC6, CCND1, CDC25A, CDC25C, CDK1, CDK2, CEP164,
CHD4, CHEK1, CHEK2, CHUK, CLSPN, COP1, CREB1, DAXX, DBF4, DCK, DCLRE1C, DYRK2, E2F1, EIF4EBP1, EP300, ESR1, FANCA, FANCD2, FBXO31, FOS, FUS, GTF2I, H2AC13, H2AX, H3C1,
HNRNPU, HORMAD1, HORMAD2, HSPB1, IKBKG, JUN, KAT5, KHSRP, LAMTOR5, LIG3, MAP3K7, MAPK1, MAPK14, MAPK3, MAPK8, MCM2, MCM3, MDC1, MDM2, MDM4, MRE11, NABP2, NBN, NFAT5, NFKBIA,
NHEJ1, NKX3-1, NUAK1, NUSAP1, PIDD1, PNKP, POLR2A, PPM1G, PPP1CA, PPP1R2, PPP2R5C, PRKAA1, PRKDC, PRPF19, PTEN, RAD17, RAD50, RAD51, RAD9A, RASSF1, RB1, RBBP8, RNF20, RNF40, RPA2,
RPS6KA1, RRM2B, SLC2A1, SMAD1, SMC1A, SMC3, SP1, STAT1, STAT3, STK11, STT3A, SYN1, TAOK1, TAOK3, TDP1, TERF1, TERF2, THOC5, THRAP3, TLK1, TOPBP1, TP53, TP53BP1, TP63, TRIM28,
TTC5, UIMC1, USP10, VAMP2, VCP, WRN, XPA, XRCC3, XRCC4, XRCC5, XRCC6, ZNF148, ZNF420
